# sulfide oxidation

Organism: Rattus norvegicus
Source: Gene Ontology annotations
Aspect: biological process
Evidence codes: IEA electronic annotation; ISO sequence orthology

The chemical reactions and pathways resulting in the conversion of sufide to sulfite or sulfate.

Genes annotated directly (2):
- Ethe1 (ETHE1, persulfide dioxygenase): involved in, ISO
- Sqor (sulfide quinone oxidoreductase): involved in, IEA; ISO

Identifier: GO:0019418
Synonyms: hydrogen sulfide catabolic process; sulphide oxidation
Parent terms: is a sulfur compound metabolic process
